regulation of RNA stability
Homo sapiens, Gene Ontology annotations

Any process that modulates the propensity of RNA molecules to degradation. Includes processes that both stabilize and destabilize RNAs.

Identifier: GO:0043487
Parent terms: is a regulation of catabolic process; is a post-transcriptional regulation of gene expression; is a regulation of RNA metabolic process; is a regulation of biological quality
Regulates: regulates RNA catabolic process
Child terms with annotated genes: regulation of tRNA stability (4); regulation of mRNA stability (290); RNA stabilization (88); regulation of rRNA stability (1); RNA destabilization (194)
Aspect: biological process
Evidence codes: IEA electronic annotation

Genes annotated directly: involved in, IEA (4):
METTL3, METTL14, PARN, METTL4

Further genes annotated to more specific terms (299):
VIP, DCP1A, DCPS, PHAX, DHX9, DXO, MIR326, SNIP1, NANOS1, NPM1, AKT1, ZFP36, RBM33, MIR520C, HELZ, MIR195, CNOT8, MEX3D, MIR329-1, GDNF, KHNYN, MIR302A, NICOL1, MIR708, MIR200B,
PABPN1L, SLC11A1, RC3H2, MIR491, MIR517A, MIR562, NT5C3B, MIR135B, TENT5A, PAN2, MIR665, MIR223, MIR125B1, FXR1, TENT4A, GIGYF2, NANOS3, MIR125A, MAPK14, TAF15, PCBP4, FASTK, HNRNPD, MIR340, MIR200C,
MIR34B, IGF2BP2, TRDMT1, MIR19B1, PNPT1, FASTKD1, LARP1B, UPF1, METTL16, YBX1, HNRNPC, MIR210, ANGEL2, MIR96, BOLL, PRRC2B, CNOT7, MIR29B1, CNOT6L, PABPC1, NANOS2, CNOT6, MIR98, IGF2BP3, MIR149,
DAZ4, LSM7, DIS3, PDE12, TRAF3IP2, MIR199B, MOV10, MIR181D, ROCK1, NORAD, MIR20B, PUM1, CNOT3, SAMD4A, CPEB3, FASTKD5, MIR130B, TUT4, LSM4, MIR519D, LSM3, MIR190B, CSDC2, MIR27B, XRN1,
CACNG7, LSM6, AGO2, THORLNC, ZC3H12D, PIWIL2, AGO1, PAIP1, MIR486-1, MAPKAPK2, PRKCD, MIR106B, ADARB2, MIR106A, MIR495, DCP1B, DAZ2, MIR192, IKBKE, IREB2, MIR18A, TNRC6C, TOB1, MIRLET7E, TNRC6B,
MIR497, SENP1, MIR193A, CIRBP, EDC4, RBM47, MIR544A, MIR23A, MIR30B, GTSF1, MIR142, AGO3, MIR337, NSUN2, EDC3, TARDBP, FMR1, MIR1-1, ARID5A, YTHDF2, RNH1, MIR424, MIR185, FASTKD2, MIR151A,
SERBP1, TENT5B, MIR302C, MIR214, DDX6, DAZL, ZCCHC17, CNOT9, FTO, ELAVL4, E2F1, DAZ3, YBX3, MIR191, NOCT, LIN28B, NRDE2, CNOT4, ZC3H12B, SNW1, L1TD1, PATL1, SAMD4B, PATL2, MIR212,
SYNCRIP, CNOT1, ELAVL1, MIRLET7A1, MIR181C, YTHDF1, SRSF1, TRAF2, HNRNPU, TENT5D, TUT1, PIAS4, CNOT10, DAZ1, MIR93, MIR320A, NAF1, CSDE1, MIR608, MIR342, MIR146A, MIR137, EIF4ENIF1, MIR501, MIR27A,
MIR663A, MIR211, PABPN1, MIR20A, FAM76B, MIR19A, CELF1, TIRAP, SEPTIN14P20, MIR373, PIWIL1, PUM2, BCLAF1, MIR365A, PNLDC1, LSM2, NYNRIN, DDX49, TRAF5, MEIOC, PNN, MIRLET7C, FASTKD3, MIR145, METTL1,
MIR885, KHSRP, QKI, PLEKHN1, ALKBH5, VIM, TENT4B, RBM24, MIR133A1, RBM38, TUT7, PAN3, ZC3H12C, MIRLET7B, FASTKD4, PRRC2A, MIR655, FUS, LSM1, CNOT2, DKC1, MIR483, FBLL1, MIR625, TRIM71,
LARP4B, MIR24-1, ZC3H12A, YTHDF3, DIS3L2, THRAP3, DHX36, MIR9-1, MIR519A1, CNOT11, RC3H1, MYD88, CNOT12, APEX1, MIR543, MIR100, MIR181A2, LARP1, MIR206, MIR4286, MIR130A, ZFP36L1, MIR181B1, MIR128-1, TENT5C,
MIR103B1, IGF2BP1, ROCK2, ZFP36L2, FXR2, MIR517C, MIR203A, ZAR1, MIR140, MIR26B, DND1, PRKCA, MIR485, DCP2, ZC3H14, RIDA, CRYZ, HNRNPA0, LSM5, CARHSP1, AXIN2, MIR204, MIR423, ZC3H18
